# NTRK1 (neurotrophic receptor tyrosine kinase 1)

Organism: Homo sapiens
Source: KEA3, PhosphoSitePlus 2021 library
Content: substrates from PhosphoSitePlus

Substrates (5):
CTNNB1, NTRK1, SH2B1, SHC1, SHC3
